Organism: Homo sapiens
Source: DisGeNET, all sources
Class: Disease or Syndrome

Score 0.1 to 0.3 (2):
AQP4 MOG

Score below 0.1, mostly text-mined (20):
- CSF2 (colony stimulating factor 2)
- LAMC2 (laminin subunit gamma 2)
- NEUROD4 (neuronal differentiation 4)
- TSPO (translocator protein)
- CUX1 (cut like homeobox 1)
- GAD2 (glutamate decarboxylase 2)
- HLA-DPB1 (major histocompatibility complex, class II, DP beta 1)
- NFKB2 (nuclear factor kappa B subunit 2)
- OAS3 (2'-5'-oligoadenylate synthetase 3)
- S100B (S100 calcium binding protein B)
- PMEL (premelanosome protein)
- TLR4 (toll like receptor 4)
- SART3 (spliceosome associated factor 3, U4/U6 recycling protein)
- CD93 (CD93 molecule)
- TPX2 (TPX2 microtubule nucleation factor)
- CNTNAP2 (contactin associated protein 2)
- SND1 (staphylococcal nuclease and tudor domain containing 1)
- DPYSL5 (dihydropyrimidinase like 5)
- ASCC2 (activating signal cointegrator 1 complex subunit 2)
- MIR137 (microRNA 137)

Disease: Myelitis
UMLS: C0026975
